Waardenburg Syndrome
Homo sapiens, Enrichr library DisGeNET

Set type: genes associated with a disease
Resource: https://www.disgenet.org

Genes (11):
- AEBP2 (AE binding protein 2)
- ALPP (alkaline phosphatase, placental)
- COL4A5 (collagen type IV alpha 5 chain)
- EDN3 (endothelin 3)
- EDNRB (endothelin receptor type B)
- MITF (melanocyte inducing transcription factor)
- PAX3 (paired box 3)
- PAX6 (paired box 6)
- POLR2F (RNA polymerase II, I and III subunit F)
- SOX10 (SRY-box transcription factor 10)
- TYR (tyrosinase)
